Organism: Homo sapiens
Source: miEAA, miRPathDB Reactome mature

microRNAs (16):
- hsa-miR-130a-3p
- hsa-miR-200a-3p
- hsa-miR-2054
- hsa-miR-301b-3p
- hsa-miR-34a-3p
- hsa-miR-34a-5p
- hsa-miR-3666
- hsa-miR-4295
- hsa-miR-433-3p
- hsa-miR-488-3p
- hsa-miR-541-5p
- hsa-miR-651-3p
- hsa-miR-653-5p
- hsa-miR-6716-5p
- hsa-miR-6730-5p
- hsa-miR-877-5p

microRNA set: Listeria monocytogenes entry into host cells
